# Loeys-Dietz syndrome 5

Organism: Rattus norvegicus
Source: Rat Genome Database disease ontology annotations
Evidence codes: ISO sequence orthology

A Loeys-Dietz syndrome that has material basis in heterozygous mutation in the TGFB3 gene on chromosome 14q24.

Genes annotated directly (1):
- Tgfb3 (transforming growth factor, beta 3): ISO from OMIM; ISO from ClinVar PMID:16199547

Identifier: DOID:0070236
Synonyms: LDS5; Reinhoff syndrome; Rienhoff syndrome; RNHF
Parent terms: is a Loeys-Dietz syndrome
